# vascular leptomeningeal cell, allen brain

Organism: Homo sapiens
Source: Human Reference Atlas ASCT+B tables
Organ: allen brain

Gene markers (1):
- FBLN1 (fibulin 1)
